Gene set: HS294T_SKIN
Species: Homo sapiens
Database: Harmonizome dataset CCLE Cell Line Proteomics
Description: Melanoma cell line (Cancer Cell Line Encyclopedia)
Link: https://depmap.org/portal/cell_line/HS294T_SKIN
Set type: cell line
Association: gene-cell line associations by differential expression of genes across cell lines
Measurement: protein expression by mass spectrometry

Genes (318):
AMDHD2 SLBP ADPRH PCBD1 FBXO5 TREX1 TTC33 ISG20L2 SNRNP48 ZEB1 FAM221A POP7 E2F6 TBCK ATAD2B HMGA1 ATP11A DMTN FBRS MNAT1 RPAP2 EPHB3 BUD13 NUDT19 DDA1
ALKBH5 ELOVL5 MIER3 NRBF2 ALG13 GBA2 RASAL2 CRLF3 RHOG CD55 ZHX3 DDX52 PDIA3 ZNRF2 FITM2 RAD54B SFT2D3 RARS2 IFT38 PSMD10 API5 UBE2D4 PNMA2 ATP5MK REPS1
LAMC2 ACTN4 PHACTR2 PDK1 FTSJ3 MYH10 GTF2IRD1 FLI1 CASC3 CCT8 AP3M2 SLC16A2 KMT2C PANK3 GATD1 PKP4 PLEKHA4 CROCC BUD23 ROCK2 ATP5PO ALDH3B1 ADAM15 YBX3 APEX2
DENND1A DYNLT1 MED7 ESYT1 PGM1 ALDH2 PABIR1 RAB3GAP2 HLA-A CRTC3 VCP TMED8 FRMPD3 DNAJC6 MRPS28 TMED5 AFF3 ODF1 USP40 TOPBP1 RANGAP1 ARFGAP2 NDUFA5 THAP12 NIN
HSP90AB1 ACAD11 CHCHD5 CRACDL TMF1 LENG9 RNF5 ALDH9A1 JUND BLTP2 SCAF4 ACYP2 PANX1 DYNC1I1 FBXO2 THRAP3 GDPD3 HDLBP CINP ASNS HECTD1 TTL SMARCAL1 C5orf15 GPN1
BRCA2 HDHD5 CDC7 PCK2 LSG1 KIAA1191 JAK3 RPL37 LARP4B WIZ SLC25A15 RSBN1 RAD51 NUDT12 IFT122 MRI1 RPS4X PURG AUP1 BRD1 HNRNPU NFYC PPP2R1B UBQLN4 GAB1
NAA35 ARHGAP11A MTF2 ERRFI1 NSMCE3 ALCAM TOMM70 RPS17 NHSL1 EIF4G2 KLC3 C18orf32 TMEM14C KRT17 RPL27 TNS2 CNDP2 MYOF TRIP11 PYCR3 NOP56 HSD17B2 CDC50A NCAPH ZFP64
MRPS30 FLII SH3KBP1 PIGG FAM120A IMPDH2 PRMT2IP SGPL1 LRRC59 MIDEAS DMAC1 MRPL21 MRPS11 CLDN1 TMED1 POLG CENPP STK3 FBXO28 RDH10 RFXAP ZNF655 FGD6 MYBL2 HDGFL2
STX17 PKP3 FASTKD4 RPL10 SATB2 DCUN1D4 TONSL AK4 RAP2C CCAR2 DOCK6 ZFX SMAD3 MBOAT2 TAB2 VAPA CAPG NEO1 HNRNPL UBE2A BCORL1 TYMS TNKS FGD4 RSRC2
ZDHHC17 ATP5F1C SLC38A1 MSI1 SBF1 RELCH MED13L SYNE3 ACIN1 NCOR1 IGFBP5 WAPL BANF1 CACYBP PREP CNTN1 MMUT CHKB KANK2 ATP23 RCC1 MYO5C MED10 RHOB TADA2B
NT5E AIFM1 MTMR14 GEMIN2 ABLIM3 SAFB2 TAF1 GEMIN7 EBAG9 PA2G4 FPGT SHPRH SRSF8 CCDC137 RPUSD2 ITGA6 ARL5B IL6ST CZIB GTF2I AGPAT5 SELENOM PRKRA NSD3 WDR54
CNOT12 MTHFR PARS2 PTCD2 ARFIP1 PLEKHB2 RBM8A GADD45GIP1 BACC1 GEMIN8 NXT1 SLC25A32 ARHGEF10L NUP43 MIA2 DUSP11 UBE2I EIF6 USP8 RUVBL1 DCHS2 NCOR2 NOPCHAP1 EIF3M NFKBIE
TRADD ALMS1 SLC25A24 TLN2 PLEKHG2 NUDT16 SERINC1 NDUFS3 CDKN2A ZCCHC8 DHTKD1 EHMT2 MOCOS PRELID3B IMMP1L USF1 AKAP1 MBD3
